increased autoantibody level
Rattus norvegicus, Rat Genome Database, Mammalian Phenotype annotations

elevated level of antibodies to self-antigens present in the sera; often indicative of autoimmune disease

Identifier: MP:0003725
Parent terms: is a autoimmune response

Genes whose perturbation gives this phenotype (1):
- Aire (autoimmune regulator): PMID:29959280
